Organism: Homo sapiens
Source: miEAA, GO Annotations indirect mature

microRNAs (52):
hsa-miR-550b-2-5p hsa-miR-572 hsa-miR-32-5p hsa-miR-6715b-5p hsa-miR-1233-3p hsa-miR-2276-3p hsa-miR-1247-3p hsa-miR-4269 hsa-miR-4692 hsa-miR-99a-5p hsa-miR-6893-5p hsa-miR-410-3p hsa-miR-6516-5p hsa-miR-6890-3p hsa-miR-6807-5p hsa-miR-181d-3p hsa-miR-190a-3p hsa-miR-6894-5p hsa-miR-5011-5p hsa-miR-92a-3p hsa-miR-1910-3p hsa-miR-3662 hsa-miR-192-5p hsa-miR-1827 hsa-miR-92b-3p
hsa-miR-4514 hsa-miR-6808-5p hsa-miR-5186 hsa-miR-940 hsa-miR-1225-3p hsa-miR-4722-5p hsa-miR-4284 hsa-miR-3940-3p hsa-miR-6741-3p hsa-miR-6499-3p hsa-miR-6511a-5p hsa-miR-1304-3p hsa-miR-455-3p hsa-miR-3163 hsa-miR-1277-5p hsa-miR-4487 hsa-miR-4638-5p hsa-miR-4742-5p hsa-miR-34a-5p hsa-miR-3612 hsa-miR-215-5p hsa-miR-128-3p hsa-miR-31-5p hsa-miR-1307-3p hsa-miR-3160-3p
hsa-miR-650 hsa-miR-558

microRNA set: dihydrosphingosine-1-phosphate phosphatase activity (GO:0070780)
